oral mucosa leukoplakia
Xenopus laevis, Alliance of Genome Resources disease annotations

A mouth disease that is characterized by a white patch or plaque that develops in the oral cavity and is strongly associated with smoking.

Identifier: DOID:9655
Synonyms: Keratosis, Oral; mouth mucous membrane leukoplakia; Oral Leukokeratoses; Oral Leukokeratosis; Oral Leukoplakia; Oral Leukoplakias
Parent terms: is a mouth disease; is a Leukoplakia; is a Mouth Neoplasms
Evidence codes: IEA electronic annotation

Associated genes (13):
- atm.L (ATM serine/threonine kinase L homeolog): marker via orthology, IEA based on ATM (Hsa)
- axin2l.L (axin 2 like L homeolog): marker via orthology, IEA based on AXIN2 (Hsa)
- axin2l.S (axin 2 like S homeolog): marker via orthology, IEA based on AXIN2 (Hsa)
- cdkn1a.L (cyclin-dependent kinase inhibitor 1A L homeolog): marker via orthology, IEA based on CDKN1A (Hsa) | implicated via orthology, IEA based on CDKN1A (Hsa)
- cdkn1a.S (cyclin-dependent kinase inhibitor 1A S homeolog): implicated via orthology, IEA based on CDKN1A (Hsa) | marker via orthology, IEA based on CDKN1A (Hsa)
- ercc2.L (excision repair cross-complementation group 2 L homeolog): implicated via orthology, IEA based on ERCC2 (Hsa)
- gstm1.S (glutathione S-transferase mu 1 S homeolog): implicated via orthology, IEA based on GSTM1 (Hsa)
- gstt1.L (glutathione S-transferase theta 1 L homeolog): implicated via orthology, IEA based on GSTT1 (Hsa)
- snai1.S (snail family zinc finger 1 S homeolog): marker via orthology, IEA based on SNAI1 (Hsa)
- tp53.L (tumor protein p53 L homeolog): marker via orthology, IEA based on TP53 (Hsa)
- tp53.S (tumor protein p53 S homeolog): marker via orthology, IEA based on TP53 (Hsa)
- xrcc1.L (X-ray repair complementing defective repair in Chinese hamster cells 1 L homeolog): implicated via orthology, IEA based on XRCC1 (Hsa)
- xrcc1.S (X-ray repair complementing defective repair in Chinese hamster cells 1 S homeolog): implicated via orthology, IEA based on XRCC1 (Hsa)
